lawn leaving behavior variant
Caenorhabditis elegans, WormBase phenotype annotations

Variation of the time an individual spent on a patch of food (bacterial lawn) before leaving, compared to control animals.

Identifier: WBPhenotype:0001983
Synonyms: food leaving behavior variant; patch leaving behavior variant
Parent terms: is a foraging behavior variant
Child terms with annotated genes: leaving assay defective (6); lawn leaving reduced (4)

Genes whose perturbation gives this phenotype (19):
- chn-1 (E3 ubiquitin-protein ligase CHIP): (allele) WBPaper00006537
- daf-12 (Nuclear hormone receptor HR3;Nuclear hormone receptor family member daf-12): (allele) WBPaper00032266
- daf-9 (3-ketosteroid oxygenase;Cytochrome P450): (allele) WBPaper00032266
- eat-4 (Major facilitator superfamily (MFS) profile domain-containing protein;putative vesicular glutamate transporter eat-4): (allele) WBPaper00060628
- fbxa-103 (F-box domain-containing protein): (RNAi) WBPaper00048834
- lnp-1 (Endoplasmic reticulum junction formation protein lunapark;Endoplasmic reticulum junction formation protein lunapark-1): (RNAi) WBPaper00048834
- mes-1 (Protein mes-1): (allele) WBPaper00032266
- npr-1 (Neuropeptide receptor npr-1): (allele) WBPaper00041718
- nspd-7 (Nematode Specific Peptide family, group D): (RNAi) WBPaper00048834
- ntc-1 (Nematocin): (allele) WBPaper00053007
- ntr-1 (G-protein coupled receptors family 1 profile domain-containing protein;Nematocin receptor 1): (allele) WBPaper00053007
- ntr-2 (Nematocin receptor 2): (allele) WBPaper00053007
- pho-1 (Intestinal acid phosphatase): (RNAi) WBPaper00048834
- plpp-1.1 (Phosphatidic acid phosphatase type 2/haloperoxidase domain-containing protein): (RNAi) WBPaper00048834
- R03H10.6 (Replication protein A OB domain-containing protein): (RNAi) WBPaper00048834
- rpm-1 (E3 ubiquitin-protein ligase rpm-1): (allele) WBPaper00048707
- T09B4.2 (Torsin-1B): (allele) WBPaper00006537
- tyra-3 (G-protein coupled receptors family 1 profile domain-containing protein): (RNAi) WBPaper00038234
- ZC239.14 (BTB domain-containing protein): (RNAi) WBPaper00048834

Further genes annotated to more specific terms (10):
- pdf-1 (Pigment dispersing factor homolog pdf-1)
- lov-1 (Location of vulva defective 1)
- 21ur-14885 (ncRNA)
- ZK1290.18 (ncRNA)
- pkd-2 (Polycystin-2)
- daf-22 (Non-specific lipid-transfer protein-like 2)
- lin-32 (Protein lin-32)
- tph-1 (Biopterin-dependent aromatic amino acid hydroxylase family profile domain-containing protein)
- mab-3 (Protein male abnormal 3)
- pdfr-1 (Calcitonin receptor-like protein 1)
